Compound: PD005870
Species: Homo sapiens
Database: Probes & Drugs

Targets (10):
- CHRM1 (cholinergic receptor muscarinic 1): biochemical pActivity 4.85
- CYP1A2 (cytochrome P450 family 1 subfamily A member 2): biochemical pActivity 5.0
- CYP3A4 (cytochrome P450 family 3 subfamily A member 4): biochemical pActivity 4.8
- KDM4E (lysine demethylase 4E): biochemical pActivity 4.4
- KMT2A (lysine methyltransferase 2A): biochemical pActivity 4.4
- MAPK1 (mitogen-activated protein kinase 1): biochemical pActivity 6.4
- MEN1 (menin 1): biochemical pActivity 4.4
- NFKB1 (nuclear factor kappa B subunit 1): biochemical pActivity 5.65
- PDE4A (phosphodiesterase 4A): cellular pActivity 5.37
- PDE4D (phosphodiesterase 4D): biochemical pActivity 6.2
